Organism: Homo sapiens
Source: Harmonizome dataset HMDB Metabolites of Enzymes
Set type: metabolite
Association: protein-metabolite associations by manual literature curation
Measurement: association by literature curation

Genes (10):
- HEXA (hexosaminidase subunit alpha)
- GM2A (ganglioside GM2 activator)
- GLB1 (galactosidase beta 1)
- HEXB (hexosaminidase subunit beta)
- LCT (lactase)
- NEU4 (neuraminidase 4)
- NEU2 (neuraminidase 2)
- NEU1 (neuraminidase 1)
- ST3GAL5 (ST3 beta-galactoside alpha-2,3-sialyltransferase 5)
- B4GALNT1 (beta-1,4-N-acetyl-galactosaminyltransferase 1)

Gene set: Ganglioside GA2 (d18:1/9Z-18:1)
Link: http://www.hmdb.ca/metabolites/HMDB04889
